Noc2p-Noc3p complex
Bos taurus, Gene Ontology annotations

A heterodimer associated with 66S preribosomes; predominantly nucleoplasmic, but also locates to the nucleolus; involved in ribosomal large subunit biogenesis.

Identifier: GO:0030691
Parent terms: is a Noc complex; part of preribosome, large subunit precursor
Aspect: cellular component
Evidence codes: IBA biological aspect of ancestor

Genes annotated directly (1):
- NOC2L (NOC2 like nucleolar associated transcriptional repressor): part of, IBA
